Set: EJM
Species: Homo sapiens
Database: Harmonizome dataset DepMap CRISPR Gene Dependency
Description: cell line derived from haematopoietic_and_lymphoid_tissue (Cancer Cell Line Encyclopedia)
Link: https://depmap.org/portal/cell_line/ACH-000821
Set type: cell line
Association: gene-cell line associations by sensitivity of cell line to gene knockdown
Measurement: relative cell proliferation

Genes (1207):
SLC26A2, ANKRD12, KCNK1, SMIM13, MAFB, GAD2, SSTR4, PRAF2, ALPK2, IFIT3, RNF215, CPEB4, LAMP1, STBD1, FMOD, GPAT4, CFAP206, MASP2, TGM5, GRIA3, TMPRSS11A, LRP3, ACTA2, MPPED1, GC,
LAMP2, DYNLRB2, HPS3, CTNNAL1, ATP8A1, ACADS, TCEANC, PIWIL2, SLC22A8, RABEPK, BEX5, HECW2, CD40LG, FAM163A, KRT7, SIRT5, ATP10A, NAT16, CHSY3, FZD6, DESI1, COL10A1, FAM219B, PLP1, MEI1,
ACSM1, IL6ST, SLFN11, TRAF1, ASB1, ERICH6B, GPR88, SYNJ2, CCR9, OR6Q1, CEACAM5, SEC14L5, RORB, PPP4R4, PLCD4, NFKBIB, ASCL4, TTC17, SLC11A2, PGAM2, KIF1B, ATOSA, UBQLN1, TIMP2, PRDM1,
CNR2, CCDC122, ARHGEF19, RCAN3, NEUROG2, ARMC8, KRTCAP3, LRIT3, CYP2F1, STAT2, OR51F2, CCNE2, STK32B, NSMAF, FAM43B, ELOVL4, NR1D2, KCNK6, HERPUD1, HPCAL4, MGAM, DENND5B, CCPG1, CHADL, CCKBR,
PGF, GPR37, STAT4, PTPN5, ATP9A, ABCB10, BTN2A2, ZCCHC4, HSD17B2, POU2AF2, ZNF583, GAPVD1, OR13J1, GEM, CYB5D1, CXCL3, TMIGD2, SLC12A6, GAS7, CGN, ZNF585B, ADIPOQ, CIMIP5, CLEC7A, ATG4D,
TMEM101, DTD1, TXNDC5, MAL, ZXDC, OAZ3, ZIM2, LRRN4, TRPA1, DEFB126, IKZF3, G6PC3, ENAM, POMT2, SIAH2, DCSTAMP, SORBS3, MPP4, RAMP1, ZNF609, ZNF292, SPA17, CCL5, OR5C1, GRXCR2,
ARHGAP19, ARMC3, PALS1, CPVL, CDHR2, OR56B1, CHI3L1, NEIL3, FASTK, WNT2B, XPNPEP3, OR52A5, SYNGR1, PIM2, PNPLA7, GABRR1, ZBBX, UGT1A4, CHURC1, STAB1, ZNF488, LETMD1, FASTKD1, FST, NAV3,
RNF115, ZNF423, PI15, PRSS27, CD164, GJB7, PLOD3, KIF5B, NSD3, NTRK2, KMT2E, HS6ST3, FUT6, CCRL2, SREBF2, ZNF394, TTC7B, YWHAQ, SLC28A2, PTGS2, POU2AF1, HOGA1, PODXL2, ATF1, SAXO6,
MYO6, LY6D, LRRC40, HCRTR2, NFKBIA, PBLD, CDA, MAML3, SLC35E3, RSPO3, RC3H1, CORO1A, IDO1, ANGPTL2, SLC27A6, PDE9A, PLP2, ZNF585A, S1PR5, LRRC3C, VWA3A, CDYL2, FAM177A1, LDLRAD2, PDE4B,
KDELR3, ZP2, REG1B, HIF1A, COXFA4L3, RHOBTB3, CNP, TFDP2, NQO2, ANKRD55, ALMS1, AQP10, HMOX1, SULT1C4, MGST1, ZNF532, BICC1, ZSCAN20, CD101, TBC1D7, SLC12A2, DUOX2, UGT1A8, PSMD9, CAVIN4,
KRT80, CDYL, STEAP1, TMEM39A, OR8B4, ERI2, LAMC1, TMEM135, ALG12, KLF14, LRRFIP2, CA14, GALNT7, SERHL2, PDCD4, HDGFL1, SERTAD1, SLC25A17, KCNV1, SLC35G3, SAP30, ARL5C, CHP1, ORMDL3, RFX4,
SH2D3A, KCNC4, WDR45, NOVA2, IRS1, NDNF, AOC3, IL36R, CYP4F3, C20orf144, TRIM59, PIGG, UNC119B, COLEC12, GJB5, HIRIP3, NID2, NEUROD2, PATL1, LGALS4, CCDC32, PCLAF, ASB12, BATF2, PLEKHG7,
YDJC, OSBPL6, FAM181A, TMEM220, CEP83, HKDC1, IL9, CYLC2, MFAP2, FNDC9, FITM2, RANBP9, DOCK11, SCGN, DLEC1, L3MBTL3, ZSCAN5A, CHRNB3, SPHKAP, TNRC6B, PHF21B, SPAG17, ZNF713, NLN, CLEC2D,
FAM193A, ODC1, HMGN3, MEOX1, ZNF286A, COBL, ATP4A, CLCF1, GSTO1, TNIP3, TUFT1, CXCL13, KHNYN, C1QTNF9, VPS8, SACS, RAB2B, TDRD6, CEP20, SPAST, CDH24, KISS1, DRC10, FUT5, UPP1,
FGFBP3, CENPV, CST1, DNAJC7, BIRC3, FMO2, PTPRS, DPYSL5, BCL3, ZSCAN29, UBE2L6, HPDL, TTR, PERP, WNT8B, CRYBA1, IRF4, SH3GL1, HDHD5, KIAA1549, KCNMB4, PSME3IP1, PRDX5, PDGFD, C1orf56,
MON2, ABCA7, WIPF1, NANOS3, SNX27, EXOC3L2, TMEM254, FEM1C, KIF3A, SMCHD1, MAP7, GCK, VSX1, PLEKHO1, ADAMDEC1, ANKRD27, STOML1, CRIP2, ZNF174, STEAP3, CLEC4G, IL17RC, ANKRD6, IL17RD, IFNB1,
VKORC1L1, CD82, SQOR, DKK2, KHDRBS2, TGIF2LX, CKMT2, CABP1, ADGRA2, TYROBP, GNPDA2, UGT8, CAMKK2, HIPK4, TEX12, DDI1, OR6C75, H3C12, C7orf25, COL6A6, XTBD1, CAMKK1, CILK1, ATP6V0A1, P2RX4,
VCPKMT, VDAC3, FRY, PXDNL, ECHDC2, GNPNAT1, MEGF9, GPR63, ZNF438, GPX6, AGTR1, LGALS8, PRRG1, GCDH, TTLL4, PLIN3, OR4N5, MMP20, KRT2, HEG1, JAK1, PTGR1, LRRC4C, C2CD4D, ETFRF1,
NPAP1, GARIN6, CCNP, ST3GAL5, SSTR3, HDGF, ORMDL1, TXNDC8, ONECUT1, PLAC9, TAP2, TMEM182, TYSND1, RCBTB1, CIDEA, MT1F, EPCIP, PIK3C2A, MMUT, NAA38, SPAG8, HOATZ, DIRAS3, NANOS1, LMNB1,
FRAS1, CARD9, TNP2, ESRRB, SLC44A1, ME2, AMHR2, ZC4H2, GPR15, RASL10B, COL8A2, TMEM252, PMEL, KCNK15, MYBPC1, UBE2J1, AREL1, ZNF800, ADTRP, MC2R, KIF19, MSI1, SRMS, LHFPL2, KCTD5,
TEX11, HGD, MRAS, TBC1D30, CRYGA, SOCS7, CCDC183, DNAJC27, C20orf173, OLAH, SPACA3, ATP8B3, IL4R, ANGPTL3, OAZ1, LDLR, FAM219A, ABCA13, ITGB8, DAG1, HTR1E, ZNF679, EDARADD, PCGF6, AMFR,
VMAC, RASGEF1A, HNRNPUL1, LRRC3, GPATCH8, BEST1, FAM216B, CALCA, FAM221B, LARP1, DGKE, ARL15, CXCR4, FMNL2, PLIN5, UTP14C, SSX1, EVL, MGAT3, SYCP2L, SLC7A8, OR5D14, TJAP1, CHST15, ATP6V0E1,
AP1B1, MSH4, FARP2, TTLL1, SERTAD2, PWWP2A, BCKDK, RAET1E, HOXC8, GRM2, ARGFX, TMEM147, MYO18A, KRT20, MYL5, ZFP3, KHSRP, C10orf105, MPLKIP, STRIP2, ZNF385D, PRR22, GSTM2, HERC1, FGF9,
WNK4, ASRGL1, BHLHE22, JPH1, ACBD3, SLC25A39, TCF19, SPSB4, AKT2, GREM1, OR52B2, DPM1, NAP1L3, TRAPPC14, FRZB, LMNTD2, CCL3, LZTS1, STX7, PWWP3A, TOGARAM1, NCAM2, PANX1, GFOD1, SV2A,
MCIDAS, DEDD, MEP1B, PCMTD2, KIFC2, HNRNPUL2, TSPYL6, ZBTB49, VPS4B, TMEM177, FSIP2, MAP3K19, SEL1L, EMC6, BCL6B, CCL3L3, SLC35E4, ATF3, ELOA2, IQCF6, CGA, HLA-A, SLC6A5, KCNAB1, LRRC7,
LY6G5B, BZW1, DHX32, KLRC2, CADM1, CISH, CR2, SLC4A8, CDC42SE2, MYL6, CNTNAP2, GALR1, PNPLA6, SNX1, OXCT1, TBR1, PIP4P2, RP9, METTL21C, TIAM1, MAGEA12, LTAP1, POU3F1, TSPAN33, KLHL34,
STXBP5L, LURAP1L, SLC35F2, CD209, TMEM106A, NOD2, CXCR3, RND3, PDZK1, JMJD7, LSMEM1, CHD9, HOXA4, TMEM130, DHH, STK10, ALG3, DCBLD1, POLM, AHNAK2, LOXL2, EID1, PIRT, RAB13, GDF10,
USP20, TMPO, SNAP29, REEP5, RB1, ADGRL3, PSPC1, KRTAP4-5, GNB5, FOXL2NB, PTPN13, CHRDL2, LUC7L2, TCEAL8, UNC79, XPNPEP2, IFNGR2, LYVE1, CIC, VCF2, FBXO11, DNAJB9, CHD6, GIGYF1, NEK8,
REM1, TDG, ECH1, ZDHHC20, NGF, BAG6, CNTNAP3B, RSPH1, FADD, CHMP4A, PLEKHF2, RIMS4, S1PR3, MITD1, ZNF367, MTF1, PHLPP1, UGT1A1, VSNL1, DNAJB4, NPC1L1, PLA2G2F, G6PC1, RAPSN, CTNNA3,
UBN2, CYB5R2, COL14A1, STS, WDR47, EDDM3A, GDAP2, GSS, CYP2D6, RIN3, LCP1, GSN, UBXN4, PLA2G4E, SPNS3, NUDT19, HDHD3, CLPX, EBI3, MMP13, GFRA2, SP100, LRRC17, TCF3, ATAD3C,
KREMEN2, IDH1, LACTB2, SLC30A4, SLC49A4, DCAF12, SP1, GSTA4, MICA, IRAK4, CYP11B2, IGDCC4, HIP1R, LCNL1, CCR1, UGT1A7, SEZ6, SLC26A9, OR10AG1, FSD1L, TCEA1, OR56B4, CEP43, ZNF273, NACAD,
CEMP1, PLPPR4, ADI1, GOLPH3, CAMK1D, ASB11, CA10, DIP2B, ANKRD22, GDF7, DDC, PHF3, CARF, KCND3, MKNK2, SLC20A2, MPV17L2, GRN, SERPINB12, SRSF4, IL17B, ABHD14B, SYNE2, TMEM72, FZD8,
EPOR, ITGB6, CHIC1, NUDT1, HS3ST2, SH3BP2, MANF, CREB1, DBNDD2, ZBTB4, PSAPL1, PGRMC2, RNF167, DMRTA1, RAB11FIP4, CHUK, SLC17A1, MSRA, PCIF1, ODAD3, CEBPD, SLC7A14, KCTD16, RPUSD2, AGL,
IL31, FRMD3, LRRC8B, PAGR1, DMKN, FAM47B, ZNF599, CDK8, PCDHGC3, CFAP300, ZDHHC9, USP32, NELL1, TRPV5, PRDM12, SLAMF6, SORD, FLT1, ATP12A, HOOK2, UBL4B, CSMD3, TMIE, PCSK2, PROKR1,
SIT1, ZNF880, MAPK8IP1, MLLT10, TLR3, MISO1, CCER2, ACTN2, GARIN1B, ZNF792, MUC7, ACYP2, TMX1, BCL11A, DLL4, HAND1, BMP8B, LACTB, GZMA, SWI5, ANAPC7, ANKRD39, FURIN, CLEC2L, SNX11,
MTX1, CRYBB2, MEI4, OSBPL10, CLN3, AMIGO1, TMEM170B, DYNAP, SLC16A2, HSPH1, FCER1G, PLAC1, ZNF765, ZNF684, ATCAY, DGUOK, GJD4, EBF4, ADGRB2, ENTR1, XK, ODAM, SERPINA11, SPO11, AHI1,
TMEM268, STING1, STK17A, CLHC1, GPAT3, PTGR2, RSPH6A, NETO2, RTL3, FAM168A, CDK17, ARHGEF3, ATP1B3, INHA, STK36, ZNF98, KSR1, ZCCHC3, GNAT2, DLX1, RNASE4, LYZ, ABHD15, CCL1, MMP28,
MUC16, PARP4, KIAA1958, MEF2D, KAT6A, YIF1B, ZFP90, HSD3B1, PTCHD1, MYO5A, FLVCR1, PTPRD, ASTL, POLDIP3, SAT1, SGCE, NR2E1, BRWD1, FBN3, PICALM, RMDN2, AK2, GDF1, KCNJ9, IGFLR1,
RNASE1, CTSL, CLCN5, S100A6, NUDT12, CALM3, SACK1F, FCGR2B, RNF216, PMCH, MMP2, TMEM247, DPM3, RABL6, PAPOLG, PCDHGB6, GLDC, ECHDC3, HNRNPD, VGLL4, PHPT1, HLA-DQB2, OR11L1, ZG16, GALNT4,
LAMP5, MST1R, XAGE2, SBSN, RNASE6, OR5T3, KCNJ5, CCL4, LSR, ANKFY1, PLPPR1, DUSP22, THAP6, TRPC1, MLX, NPTXR, PPIH, GOT1L1, KCTD13, BOC, PDIA6, APOBEC3A, TMEM65, NRL, ADAM15,
UGDH, BMP5, GLRX3, ZBTB38, SNX18, SLC61A1, ITLN2, RIPPLY3, TRIM3, TMEM232, PLEKHO2, AMBRA1, POC1A, CSN2, OR7G2, XPO4, RHOC, CLEC14A, SNX2, OR6C6, MAP6D1, FAM171A2, LRRC58, ATP8A2, CLIC5,
STARD3, TLL2, C17orf75, API5, SSC5D, SLC8A1, COA1, HYAL4, EVC2, CHKA, MDFIC, AMER2, TAOK1, PEPD, STAT3, MRI1, VWA5A, SLC33A1, SLC4A10, KCTD8, TNNT1, SCAND3, SH3BP1, MSTN, GLT1D1,
TMEM31, TM7SF2, TARM1, MMGT1, CLPS, MZT2B, FAM78B, PIK3IP1, TRAF2, MAGEB10, CALHM5, LYZL4, INSRR, BRCA2, KCNH3, GAS2L2, PNMA2, TECR, STRA8, ARSJ, BRAP, PRCP, NREP, AMDHD2, ATF7IP,
COL22A1, AKT1S1, EXOC3L4, GUCD1, COL4A4, HHIPL2, CLIP1, KIDINS220, IRS4, ADGRB3, KBTBD4, PLBD1, HNRNPDL, H1-10, FEZ2, YIPF7, C8orf58, ATOH8, DHX29, IQUB, SLC5A6, FREM3, MKLN1, TADA1, CFP,
RGS2, ZNF121, PEX11B, MTHFR, ITIH1, DEPDC5, OR4C3, CARMIL1, NEGR1, TSPAN16, TTC9C, ANXA6, ETFDH, R3HDM1, ST6GALNAC5, CCS, IBSP, SORCS1, KIAA0586, DNAJC28, HYAL3, NIBAN1, PLA2G4F, BAZ2A, FAM151B,
ZDBF2, SMIM14, CDKL2, EPS8L1, GALC, TMEM14B, PNMT, CERK, AQP7, CYB5B, RNF135, ABHD16A, JADE3, CYP2A7, MBL2, MATR3, TRAFD1, VRK3, POU2F2, IRF2BP2, PITPNM3, DNAJC5, DNAJB7, CPLX3, PHF20L1,
CD300LD, DERL1, CASP8, CD276, CCDC13, KRTAP4-3, YIPF2, PCK1, OR2T12, MRM1, UBALD1, FUT9, GOLGA6B, ABAT, C10orf62, C11orf91, SCN2B, RCAN1, LYPLA1, CARM1, CEACAM6, LNX2, RNASE9, ZSCAN25, GFAP,
DNMT3L, TRIM49D1, FAM178B, FOXN4, LINGO2, GBP1, SUSD4, RGS16, OTUB1, TOM1, SIGLEC6, ZNF106, NPAS3, EPB41L4B, UBE3C, ABCB4, SLAMF7, E2F2, USP3, ITIH6, EPB41L4A, ALAS1, NCKIPSD, GABRE, PGRMC1,
MAB21L1, NOVA1, PYCR3, SNX22, SGK2, ZNF337, ZNRF1
